# G96

Organism: Homo sapiens
Source: Harmonizome dataset Klijn et al., Nat. Biotechnol., 2015 Cell Line Gene Expression Profiles
Set type: cell line
Association: gene-cell line associations by differential expression of gene across cell lines
Measurement: gene expression by RNA-seq

cell line derived from brain (Klijn et al., Nat. Biotechnol., 2015)

High expression (1026):
ITPKA, MIR1178, ZNF395, CIT, RPLP0P2, SNX21, IQUB, CA9, ALAD, APPL2, LOC100128105, TPBG, NFATC4, EVI5L, ZFP91-CNTF, AK4, PGM1, MARCHF1, ARLN, ZNF23, RBPJ, ZHX3, LRRN4CL, DNAJB5, GLT8D2,
MIR210HG, PPP2R5B, BMERB1, NHSL1-AS1, RAB11FIP5, JDP2, LRRC8E, BNIP3, BNIP3L, LARP6, FAM168A, ARL2, DPP9-AS1, DOCK7, DNAH11, ANKS1B, LOC100507156, IFI27L2, SMIM29, TECPR2, CAMK2N1, FJX1, STRIP1, CCDC92, TSPAN5,
ZEB1, CNIH3, CSPG4, NDRG1, CERCAM, NEK6, ARL2-SNX15, FIP1L1, ACOT8, YWHAEP1, PGAM1, ADGRA2, ZC3H7B, TMEM225B, ICAM5, LOC100289580, JUN, ABCA1, WNT5B, SARS1, SLC35E4, RTL8B, POFUT4, SCFD2, NUMBL,
MAPK7, C3orf18, ATG14, RTL8C, SERPINH1, RPTOR, RPL23AP7, FGF11, FKBP8, DENND5A, RND3, UAP1L1, ZNF575, CACNA1G, ZNF414, PPP4R4, LOXL2, COL6A2, PSMD9, CACNA1C, SOCS5, ZBTB45, PCOLCE-AS1, PLIN3, RNF185,
GEM, RABAC1, LOC493754, B3GNT9, C11orf68, ZFP91, GINS4, MIR4793, KLC1, PSMC1, ATL3, ADPRS, LTBP1, TMEM167B, EFEMP2, ITGA5, RPL23AP82, CTSK, E2F7, GBE1, RNH1, RECK, MARK3, MFAP4, PINK1,
GADD45A, CNN3, PHGDH, C8orf58, ZNF784, HCFC1R1, PGRMC1, DPP9, PCNX4, PLBD2, ADM, TINF2, ARL4C, MAP3K20, RBFOX2, ASB1, VEGFA, NIM1K, SAP30, ZBTB22, SYDE1, RDH11, PCIF1, LRRFIP2, FHOD3,
GLI1, COL1A1, SORBS3, MEGF8, CYB5R3, DPYSL2, ARMCX6, SH3BGR, HMGCL, ALX3, LTBP4, SH2D5, GPATCH2L, DDR2, TNFRSF10D, WDR54, MAP3K20-AS1, ARHGAP35, RGS3, GNAI3, FZR1, FGGY, TLN2, RNF26, ZNF773,
ZNF22-AS1, NAGS, BBS9, PCOLCE, EVI5, MAPKAP1, CLGN, PIGK, EXTL3, P4HA1, CCNK, GPR68, LOC646999, CARS1, CDCA4, DHRS4, CCDC18, VEGFB, TGFB1, TEX28, HCN2, AOX1, RNF114, COL6A1, TPM4,
ZBTB4, ZBTB47, LRP1, SNED1, ILK, MSANTD3, RFX2, TMEM91, SRGAP1, PPFIA4, SLC39A13, PGK1, HK1, ZZZ3, KXD1, NIPAL3, PSRC1, OSCAR, FBN1, LOC646626, LOC407835, VPS37D, PPARD, TTLL1, FBXW8,
WASHC2C, LOC100506990, CCDC85B, STXBP5-AS1, ZBTB17, SYNE3, WASH3P, CIC, VKORC1, EHD4, NEXN-AS1, B9D2, MICAL2, BTBD8, WDR25, MYO9B, LINC02693, TMEM8B, DR1, ZNF699, IFI27L1, LGALS1, CEP250, CACNA1A, MPI,
DYNC1H1, SNAPC2, SIRT6, SBF2, RAB23, FKBP9, NAT14, MIR4442, AMPD2, EPG5, RTN4, SYT7, SFXN3, RABGEF1, EXOC2, MED16, SLC2A1-DT, WASHC3, NR1D1, CD109, SNX29, RAB11B-AS1, TGFBR3, ABL1, R3HCC1,
CACTIN-AS1, ALDH1L2, LONP1, ARHGEF40, KIRREL3, PRSS53, AHCYL1, CINP, CLU, FAM219A, LOC100506235, PTPN21, IKBKG, NFIC, TSLIG3A, GPR146, CCSER2, CD68, PPM1M, PIP5K1C, SPATA1, RASSF2, FDX2, TNFRSF10C, SH3BGRL3,
ST6GALNAC6, CKAP4, AURKC, ZFYVE1, PSAT1, CHMP7, OGFOD3, HIC1, PTPN13, ZNF792, TBC1D8B, GOLGA2, LNPK, S1PR2, TMEM45A, FHAD1, TBC1D22A, KDM4D, LSS, FGFR1, DGLUCY, PFKL, PHF1, P3H3, SMTN,
TM2D1, MIR4743, DACT3, TTLL11, PIEZO1, STX5, MAP1A, ZNF837, PRMT6, PMM1, SCAI, FUT8, NDUFA6-DT, CFAP96, PTPRN, PCNX1, PLPPR2, SLC27A1, CCDC107, CREB3L1, MGAT2, FPGT-TNNI3K, PACS2, XRCC1, MIF-AS1,
TMEM256-PLSCR3, DRP2, ZCCHC24, FBXO36, MIF, TTYH3, MAP4, RASGRF2, CACTIN, SGSM2, KDM4B, CTBS, SYNPO, ZNF628, SCRN1, BRD4, RTN4RL2, RGMB-AS1, PLSCR3, ACTMAP, LOC100129046, STPG1, PXN-AS1, ENO2, NEDD4,
C12orf75, GSN, EPN1, FAM13A, PLOD1, ALG13, TULP3, ATXN3, CTIF, SSPN, MAN2B2, LOC100286925, FAM13A-AS1, TSC22D1-AS1, TNNT1, ANKRD13C, ABHD17A, CNTNAP1, AHNAK2, RAB41, MMP19, FUT8-AS1, PKIG, EIF4EBP1, ZSCAN30,
PCDHB9, TCEAL3, FER1L5, CA12, CD99L2, FKRP, AKAP3, LOC100506321, ANO10, TCEA2, PRKCE, NFIX, MIER2, ZNF503, RANGAP1, SCN8A, CELSR3, CLMP, GAS2L1, CORO1C, THBS4, NLGN2, ZNF404, MAP2K2, FLOT1,
PANX1, CDC42EP3, RORA, ZNF668, GADD45B, TRIP11, BTBD2, SNX33, DNAAF10, VAC14-AS1, P4HA2, CRTC1, DAPK3, MNMIP1, MYDGF, EPOR, GRK4, ERCC2, AARS1, LRSAM1, WFDC21P, LNX1, PLEKHF1, MAN1B1, LOC730081,
MIR22, SYMPK, UBE3B, SAXO4, LOC100506634, CDC42BPB, ULBP1, TLCD3A, TOR1B, MRPL17, DIPK1A, BOC, NAGLU, CRYBB2P1, IRF2BPL, ZNF358, TWF2, SCN1B, FLCN, RELA, TEF, BCL2L2, ENDOV, ANKRD13C-DT, ALG14,
MBNL1-AS1, QPCTL, LOC143666, IFT27, FLJ42351, MICAL3, CRSP8P, GLTP, GNAI2, GPR176, BET1L, SMPD1, BCKDHA, TOLLIP, ZBTB20, MAP4K5, TCF12, CAMK2G, LHPP, VTI1B, SHFL, ADM2, ARHGEF18, SPOCD1, CPEB2,
DUSP18, ZNF155, KCNAB1, MIRLET7BHG, UBXN6, RPS6KA2, TK2, SHKBP1, ARHGAP24, EGLN3, SRD5A3, EPN2, STRIP2, MTMR4, LOC100129034, PCK2, AP1M1, POU6F1, GNB1L, MAP2K1, MIR3610, CIRBP, NAGPA-AS1, ATF4, BEX3,
ATG4C, STEAP3, DNAJB4, ZNRF2P1, COL16A1, NEXN, CLCN6, TZMP1, TCF7, ANXA5, BCAR3, VEPH1, SGCB, ANTXR2, SERPINE2, HAPSTR1, ANKRD11, ITPR1, ZNF419, GLIPR2, EIF1B-AS1, WASHC2A, HSD11B1L, ERO1A, DCAF5,
ADO, RPF1, RAVER1, NFE2L1, SMIM3, TNC, P2RX6, VRK1, PHAF1, SLC13A4, SNORD37, RGMB, C1orf52, SH3GLB1, MAP2K7, BACE1-AS, FYCO1, SIX1, MAMSTR, H6PD, HSD17B14, TAB1, PI4K2A, KCTD11, DOCK1,
ARF6, SAR1A, AP2S1, GAA, TEP1, DDIT4, ZFYVE21, VASN, PTPRS, RTL8A, KIAA1549L, DRD4, RAB1B, EXTL2, BCKDK, NIBAN2, SH3GL1, TCP11L2, ATP7A, RAD23A, PTPRG, SCARA3, SLC15A4, FAM161B, WASH2P,
CBX6, TCEAL9, CDKL5, INHBE, PKD1, VPS13A-AS1, KIAA0513, DOCK5, BRF1, TMEM184B, LOC100293704, SPEG, C22orf46P, SLC25A37, ZFYVE26, TTC31, COL5A1, FITM2, VAC14, SCART1, TRIM68, RUSC2, RUNX2, ST3GAL3, ZNF865,
PDLIM2, GANAB, CCDC15, RAB11B, ANKMY2, MAPKBP1, EP400, B4GALT2, RPS17, FAM86JP, PRDM10-DT, OAZ1, GOLGA1, CENPBD2P, GTF2IRD1P1, PRIM2, POFUT2, MIR4746, HYCC1, ANXA7, PDK1, TMEM240, KRT10, PFKFB4, DLST,
SBF2-AS1, GNA11, PRKCA, ARHGEF12, UQCC1, BLTP1, UEVLD, INF2, MSANTD3-TMEFF1, DRAP1, SEC24D, GPSM2, MBOAT7, MED19, NTN4, TPI1, SLC22A1, COA8, PATL1, STC2, RAB8B, KANK1, LOC100506544, PALM2AKAP2, MIR564,
DENND1A, MYH9, FAM86HP, LINC00963, TMEM187, SLFN5, FNTB, MMP14, BLVRB, PITHD1, TTC23, C9orf85, SCAMP4, LEPROT, MDP1, HERC4, ZNF812P, DYNC2H1, YJU2, GPX1, SESN3, PPM1F, LOC100129033, C11orf65, FKBP15,
STON1-GTF2A1L, WDR20, ING2, RING1, LOC440028, TPP1, FRMD5, SWI5, LOC390937, JAK1, BTG1, KIF26B, CC2D2A, ZNF561-AS1, NUDT7, ZNF367, LOC100506679, PCDHB14, HECTD3, AXL, ZNF559-ZNF177, MEF2B, TMEM158, FAM234A, PHLDA1,
CCDC62, ALKBH5, MEX3D, TIPE1, TSSK6, CTSO, KIAA0586, PLD3, TMEM185A, CNOT12, AGAP2-AS1, MRI1, CHURC1-FNTB, BLOC1S3, SCP2, ARID3C, INSIG2, RNASE4, ARHGDIA, FBXO24, STK4-DT, ALDOC, ACTR1B, MIR4315-2, SESN2,
SNPH, NAA80, SH3BP5L, LEPR, PPP1R37, UCN, CD151, VAMP5, SELENOF, LOC100506472, FBXL9P, LOC653160, CNOT3, OPA3, LPIN1, ANKRD13A, MIR4321, LOC730098, SLC35E1, PCAT6, HK2, LOC100128908, ANK3, DHRS4-AS1, PRRT1,
TTC8, SMAP2, TCF19, BACE1, HABP4, SCNN1D, MYO9A, FHIP2B, TFB1M, PC, ACAD11, SKOR1, STON1, PLEKHA2, C1R, RBM44, MAN1B1-DT, TCEAL8, ALPK1, GPR135, REV3L, CFAP58, PFKP, GGT7, PSD3,
PNPLA6, ITGA10, NSMAF, REX1BD, NEK9, WDR18, TYW3, TMEM43, RIN1, TANC1, LMNB2, RAF1, FMN1, GEMIN2P2, THAP8, EVL, DLG4, LENG1, PBX3, TMEM51, INVS, POLDIP3, L3HYPDH, TRPT1, MROH8,
CFAP251, ATP8B3, LRRC8C, UNC5B, FREY1, SMG9, AHRR, DCLRE1B, GALNS, TRAPPC6B, MIR3652, CAMK2D, MRPL54, CNTROB, MANBAL, NAV3, MGAT5, ELFN2, VPS39, CTH, NPPA-AS1, ANGPTL6, TGFBR3L, PRRT2, GOLGA7,
FSTL1, MAN2B1, MIGA1, TSPO, GSTM2, NCKIPSD, SYTL2, ZFYVE28, TAF13, LOC100133286, APC2, CDKN2C, TEDC1, MRC2, RANBP3, FAM229B, PLEKHM1, RCN1, MAPK1IP1L, ESR2, SUMF1, PNMA1, SEC23A, TMEM259, CCDC124,
JMJD1C-AS1, FAM86FP, ZNF580, QKI, TAF1C, LOX, OGFOD2, BHLHE40, TREX1, EHD2, PPP2R3A, XPC, METRNL, TMEM39B, PRMT2, ADAMTS4, SIPA1L1, CYBRD1, MTLN, GBP2, MFGE8, NACC1, ERCC1, TSC1, ANK2,
ALKBH3, DNM2, ZER1, THOC6, COPRS, ARID5A, TSKU, TOM1, ADAT3, ADGRE5, DGCR6L, EXOC6B, CSRP2, PFKFB3, SART1, POTEJ, NPC1, LDLR, LRRC40, RAD51B, RBX1, NIBAN1, GPR137, PIANP, VPS35L,
SLC30A7, CYB5D2, ZCCHC17, SNORD15A, SIRT3, HMOX1, LOC654342, BTBD7, EEF1AKMT3, RNF126, FOSL1, EXD2, C1QL4, RBAKDN, LPXN, SMG1P7, MIR3911, ISCA2, TUBA1A, SF3A2, DAB2, PEDS1, DCTN1-AS1, OSBPL5, NFIL3,
PRX, PTPN23, POLRMT, POTEI, EMILIN1, LOC100506551, BCAR1, LMO4, GCNA, C12orf43, TAF6L, TENT5C, NAGPA, PIGT, DNAJB2, TCEA1, RASA3, KLF7, CAPN5, MIR4667, ERRFI1, FZD1, KANK2, UBASH3B, GANC,
GPRASP3, WDFY1, FBXL12, TRAF3IP2, PLEKHM2, PIK3R2, MICOS13, SLC1A5, MIR4751, VIPAS39, TUBG2, KDM2B, ARHGEF9, TSPAN9, ECM1, HAUS8, RAB4B, CCDC80, PIN1, SEMA4F, CAMK2N2, SMG6, ATG9A, CHIC2, SEC61A1,
LAMTOR1, ZFP36L1, HIRIP3, ADD3-AS1, SLC38A6, RGP1, SLC31A1, ARMH4, RHBDF1, LTK, UBR7, MIMS1, ANKRD28, CD47, CD320, P2RX4, KIF9-AS1, ALG12, TPST1, MAP1LC3B2, ARSA, ATOSB, ATP8B5P, FBLN1, DDIT3,
INKA1

Low expression (563):
NSUN5P2, SLC25A13, CCNE1, MIR621, SLC25A15, FBXO6, SRCIN1, MACROH2A1, LINC00467, BRIX1, KDM3B, EIF2S3, FLVCR1, TIRAP, MRS2, DNAJC2, TXLNG, C1orf56, CREG1, POU2F1, SLC27A3, TAF5L, ETF1, CYP3A5, CTSV,
FANCL, MIER3, ZNF786, FASTKD5, UFC1, FLAD1, FASTKD3, IARS2, VRK2, YRDC, TPTE2P5, TTC12, ZNF669, ISG20L2, LRPPRC, FAM241A, CMTM8, NSUN2, UBE2J1, IMPA1, FKBP5, NSUN5, KIF21B, UBE2Q1, C5orf22,
B4GALT3, CCT3, ZNF37A, ATG9B, ZBTB35, LARP4, URB2, TUFT1, MTMR12, SDHC, ATP11A, CDC42SE2, UBE2B, HSD17B10, RRP15, ODR4, TMEM168, ACOT11, CDC42SE1, MTRR, SPHAR, UNC93B1, DAP3, ZNF732, CLUHP3,
DIAPH1, MCIDAS, GPI, FBXO44, HSPD1, CHD1, SDE2, NVL, POLR1B, CLINT1, JADE3, ZDHHC21, ZMPSTE24, SPECC1, CCDC120, NUP42, MCCC2, KIF16B, ADIPOR1, PMPCB, PTER, AHCTF1, PIGX, TFB2M, HNRNPAB,
TASP1, GJA9-MYCBP, PRR5, ARID4B, LOC145783, TOMM20, PRKCD, IDH3A, NIPAL2, SLC22A5, ATP5MF-PTCD1, SFXN2, PRR5-ARHGAP8, TSPAN33, CARD14, AP1G2, PHF8, BFSP2, RNPEP, GTPBP10, MYCBP, CASP2, FOCAD, STRBP, NAALAD2,
SEC23B, ATL2, FAIM, HSP90AB1, HSPE1-MOB4, RAB4A, GPBP1, MPZL3, ACO1, LRRC75B, ZNF678, RUFY1, MAPK9, PWWP2A, LOC100506114, ISOC1, GPATCH4, PPM1D, BPNT1, NFATC3, DNAJC21, FIGNL1, PPP1R15B, PMS2P1, TRAF4,
MCF2L2, KCNMB3, EMILIN3, DISP2, PRELID3B, JTB, SPRTN, NUP133, FAM86DP, HEATR1, RBM48, ECHDC2, CNOT6, GEMIN5, MISO1, XPR1, PSMD4, RHBDD1, FOXO6, CCT5, FN3K, HSPA8, FOXP4, FUCA1, NOP16,
DNM1L, SLC30A5, TESMIN, RHOV, SGPP2, ACTR3B, UTP15, LLGL2, ZCCHC10, PPIE, DHX9, ZMYND12, COG2, TDRD7, FGD4, MARCHF6, HNRNPU, VWA8, GOLPH3, AKAP1, HSBP1L1, SFXN4, UCHL5, HMGN1, ZNF562,
PRUNE1, TES, HSPA4, SLC43A2, FAM169A, ADAR, SETDB1, ATP5MF, BTG2, SMG7, MAP3K1, SINHCAF, MYOM1, PARD6B, SREK1IP1, RC3H1, MARS2, NUP210, TARBP1, CHKA, ORC5, CDK8, B3GALNT2, AFTPH, PIGW,
TMC6, SSBP1, LMTK2, ZNF394, MIP, PCBD2, PTCD1, DNAJC15, TMEM33, CAPZA2, PPP2CA, NAE1, ABCA5, FBXO2, CYP51A1, CRLS1, GGNBP2, ZP3, DLD, CBLL1, H2AJ, RSBN1L, GFM1, PCBD1, ZNF124,
PACC1, CUL1, UBE2D4, MCRIP2, TIAL1, CPLX1, FCHSD1, GNL3L, TCOF1, HEBP2, DCLRE1A, FH, DDRGK1, HSPH1, SRI, EBP, LUC7L2, ZNF765, FSAF1, OFD1, DIMT1, TSNAX, CNNM4, MATR3, LRGUK,
PNPT1, CERS2, HSPE1, EXOC8, RHPN1-AS1, TP73, GFM2, NOL11, PAOX, U2SURP, RBM28, RPRD2, PDHA1, TOMM6, TAB3, ANGEL2, ACACA, PKN1, SSB, CTC1, TIMM17A, FAM13B, PHKA1, PNO1, ZNF33A,
FAHD2B, PPM1G, SLC19A2, AFAP1L2, ANKHD1, RABIF, RNASEH2B, SLC39A4, NOLC1, TRMT6, PMS2, NUDT13, RIOX1, GRK6, RBM27, ING3, SNHG17, ANKHD1-EIF4EBP3, NOS3, SEM1, HELB, MYBL2, NOP58, MRPL22, DDX19B,
PTP4A1, ADM5, NUDT19, FGFR4, POLR1D, ULK2, RBM22, LIMS2, GXYLT1, SH3BP1, RCL1, SNRPB2, ESF1, PROSER2, ILKAP, ZNF800, RHPN1, CANX, DDX46, ARL5A, PUM2, FRK, RNF44, ZNF473, UBN2,
MUC4, STAG3L3, CCT6A3P, SLC12A2, ZBTB7B, EXOSC3, CHUK, CIB2, NDUFA5, EIF3J, NAXE, TRUB1, DIPK1B, LARP1, SPATA32, TRMT1L, AKAP9, KIF2A, RBBP5, GOLGA7B, EIF2A, POLR3E, TARS2, RRN3, SNORD103B,
NAPEPLD, LOC100506136, ABHD3, PKD2L2, PLPP2, CCT8, GYG1, ECE2, SKP1, POLR3K, QTRT2, AGO4, RRP12, PMS2P2, C10orf95-AS1, SH3BP2, PSEN2, KRTCAP2, ZC3H15, MFAP3, AHCY, POLE2, CNFN, LBR, DARS2,
PAK2, TMEM121, BCL2L11, WDR55, HINT1, RICTOR, NDUFAB1, FAM222A, PDSS1, MIS18BP1, PDCL3P4, FZD6, SLC60A1, CHD7, XRN2, YAF2, PPP1R26, TGDS, RBM38, FBXO45, ADSS2, ZNF514, RPS6KA1, XPO5, MGAT4A,
MED7, ZNF718, MIR4641, TRAPPC13, UBE2T, LOC100268168, SNRNP25, PSME3, BLM, ATP5F1B, WAC, HEATR4, TRMT10C, DDX56, TEC, RAD50, OSBPL9, NDUFAF4, VSIR, TCERG1, TPD52, ZNF283, IRF3, MASTL, BTF3,
POLR2J2, ST7-OT3, CEBPZ, RAB11FIP1, LNX2, LOC100506458, ZNF207, AMMECR1L, PPA1, GTPBP4, IFT74, RIOK2, ATE1, JUP, OPA1, LMBR1, ALDH1B1, COX5A, LOC100506083, DDX21, PYCR2, SUV39H2, SIRT1, UIMC1, GHDC,
POLR2J3, SND1, PHOSPHO2, NOL4L, ZNF33B, TOR3A, MRPS26, USP6NL, LOC729088, SRP19, PACRGL, NDUFAF5, POGK, ZBTB32, GRPEL2, ZNF398, CACYBP, TBCA, F11R, RAB37, TYW5, NLN, TMEM177, PRICKLE3, MRPL32,
CNNM3-DT, SYNGR2, ADGRG6, DDX52, SHISAL2B, ARMC10, UTP14C, FKBP4, USP43, PCNA, SNX4, LSM5, MED14, MELTF, DHRS11, MPHOSPH10, RPS11, UPK3BL1, LIN9, NKD2, AP1S3, CBX3, GATAD1, CLCN4, ST7,
CNPY2, ZFYVE16, SLC16A8, ZFYVE27, NPL, CPSF6, DEPDC1B, SMC1A, PIGM, MPHOSPH8, BORA, ELOVL7, SKIL, LINC00310, SH2D2A, TAF1A, MGC27345, IRF5, NMB, BLTP3A, PPIF, B4GALNT3, SEC61A2, TOMM5, KIF3A,
TMEM139, TRIM24, ZC3HAV1, ZNF600, EXOSC1, TM9SF3, CHCHD3, ILF2, ZNF622, DPH2, PPM1H, MIF4GD, DCTPP1
